astral microtubule depolymerization
Aspergillus nidulans FGSC A4, Gene Ontology annotations

The removal of tubulin heterodimers from one or both ends of an astral microtubule. An astral microtubule is any of the spindle microtubules that radiate in all directions from the spindle poles and are thought to contribute to the forces that separate the poles and position them in relation to the rest of the cell.

Identifier: GO:0060172
Parent terms: is a microtubule depolymerization; is a astral microtubule organization
Aspect: biological process
Evidence codes: IBA biological aspect of ancestor

Genes annotated directly (1):
- stu1: involved in, IBA
